Disease: Zellweger Spectrum
Species: Homo sapiens
Database: DisGeNET, curated associations
UMLS: C3658299
Class: Disease or Syndrome

Associated genes (13):
- PEX16 (peroxisomal biogenesis factor 16): score 0.50; CTD, GENOMICS_ENGLAND; 3 papers
- PEX1 (peroxisomal biogenesis factor 1): score 0.37; CTD; 3 papers
- PEX6 (peroxisomal biogenesis factor 6): score 0.34; CTD; 2 papers
- PEX13 (peroxisomal biogenesis factor 13): score 0.33; CTD; 2 papers
- PEX10 (peroxisomal biogenesis factor 10): score 0.31; CTD; 4 papers
- PEX12 (peroxisomal biogenesis factor 12): score 0.31; CTD; 2 papers
- ABCD3 (ATP binding cassette subfamily D member 3): score 0.31; CTD; 1 papers
- PEX2 (peroxisomal biogenesis factor 2): score 0.31; CTD; 1 papers
- PEX26 (peroxisomal biogenesis factor 26): score 0.31; CTD; 2 papers
- HSD17B4 (hydroxysteroid 17-beta dehydrogenase 4): score 0.30; CTD; 1 papers
- PEX14 (peroxisomal biogenesis factor 14): score 0.30; CTD; 2 papers
- PEX19 (peroxisomal biogenesis factor 19): score 0.30; CTD; 1 papers
- PEX3 (peroxisomal biogenesis factor 3): score 0.30; CTD; 1 papers
